response to peptidoglycan
Bos taurus, Gene Ontology annotations

Any process that results in a change in state or activity of an organism (in terms of movement, secretion, enzyme production, gene expression, etc.) as a result of a peptidoglycan stimulus. Peptidoglycan is a bacterial cell wall macromolecule.

Identifier: GO:0032494
Parent terms: is a response to molecule of bacterial origin; is a response to nitrogen compound; is a response to oxygen-containing compound
Child terms with annotated genes: detection of peptidoglycan (1); cellular response to peptidoglycan (2)
Aspect: biological process
Evidence codes: IEA electronic annotation

Genes annotated directly (2):
- INAVA (innate immunity activator): involved in, IEA
- IRAK3 (interleukin 1 receptor associated kinase 3): involved in, IEA

Further genes annotated to more specific terms (3):
IRF5, NOD2, RELA
